Disease: hereditary spastic paraplegia 56
Species: Mus musculus
Database: Alliance of Genome Resources disease annotations
Description: A hereditary spastic paraplegia that has material basis in mutation in the CYP2U1 gene on chromosome 4q25.
Identifier: DOID:0110808
Synonyms: autosomal recessive spastic paraplegia 56; autosomal recessive spastic paraplegia-56 with or without pseudoxanthoma elasticum; autosomal recessive spastic paraplegia type 56; CYP2U1-RELATED CONDITION; SPG56
Parent terms: is a autosomal recessive disease; is a hereditary spastic paraplegia
Evidence codes: IEA electronic annotation

Associated genes (1):
- Cyp2u1 (cytochrome P450, family 2, subfamily u, polypeptide 1): implicated via orthology, IEA based on CYP2U1 (Hsa)
